Phenotype: chemical compound accumulation: increased (zinc atom)
Species: Saccharomyces cerevisiae S288C
Database: Saccharomyces Genome Database phenotype annotations
Parent terms: is a chemical compound accumulation: increased

Genes whose perturbation gives this phenotype (1):
- MTM1 (Mtm1p): null, classical genetics, zinc sulfate (1-5mM), marked increase in vacuolar zinc accumulation relative to wt in cells treated with ZnSO4 PMID:33872833
